Phenotype: abnormal mammary line morphology
Species: Mus musculus
Database: Mouse Genome Informatics, Mammalian Phenotype annotations of single-gene genotypes
Description: any structural anomaly of either of the presumptive bilateral epidermal ridges (milk lines) formed at the onset of mammogenesis and running in an anteroposterior direction ventrally between fore- and hindlimbs, one line along each flank of the embryo; in mouse, mammary gland development begins shortly after mid-gestation (about E10.5); epidermal cells within the milk line become columnar and multilayered, defining a ridge that protrudes above and below the plane of the single-layered primitive epidermis or periderm; by E11.5, five pairs of lens-shaped placodes form along the mammary line at the site of each future nipple
Identifier: MP:0013720
Synonyms: abnormal mammary fold morphology; abnormal mammary gland ridge morphology; abnormal mammary ridge morphology; abnormal milk line morphology
Parent terms: is a abnormal mammary gland development

Genes whose perturbation gives this phenotype (2):
- Gli3 (GLI-Kruppel family member GLI3): Gli3<Xt-J>/Gli3<Xt-J> PMID:16720875
- Pax3 (paired box 3): Pax3<tm1Buck>/Pax3<tm1Buck> PMID:16720875
